Paramantis sacra: curated Gene Ontology annotations
Source: UniProt-GOA
Evidence codes: ISS sequence or structural similarity

extracellular region (cellular component, GO:0005576)
- P86664 (Periviscerokinin-2): located in, ISS
- P86663 (Periviscerokinin-1): located in, ISS
